# GO0001669 acrosomal vesicle

Organism: Homo sapiens
Source: miEAA, miRWalk GO mature

microRNAs (59):
- hsa-miR-26b-5p
- hsa-miR-21-5p
- hsa-miR-34c-5p
- hsa-miR-342-3p
- hsa-miR-378a-5p
- hsa-miR-10b-5p
- hsa-miR-221-3p
- hsa-miR-181a-5p
- hsa-miR-125b-5p
- hsa-miR-3200-3p
- hsa-miR-7-5p
- hsa-miR-9-3p
- hsa-miR-215-5p
- hsa-miR-149-5p
- hsa-miR-296-3p
- hsa-miR-129-5p
- hsa-miR-155-5p
- hsa-miR-16-5p
- hsa-miR-18a-5p
- hsa-miR-142-3p
- hsa-miR-744-5p
- hsa-miR-30a-3p
- hsa-miR-193b-3p
- hsa-miR-423-3p
- hsa-miR-132-3p
- hsa-miR-449a
- hsa-miR-27b-3p
- hsa-miR-98-5p
- hsa-let-7e-5p
- hsa-miR-320a-3p
- hsa-miR-877-3p
- hsa-miR-769-3p
- hsa-miR-24-3p
- hsa-miR-769-5p
- hsa-miR-34b-3p
- hsa-miR-484
- hsa-miR-192-5p
- hsa-miR-124-3p
- hsa-miR-32-5p
- hsa-let-7b-5p
- hsa-miR-335-5p
- hsa-miR-9-5p
- hsa-miR-615-3p
- hsa-miR-183-5p
- hsa-miR-34a-5p
- hsa-miR-144-3p
- hsa-let-7a-5p
- hsa-miR-103a-3p
- hsa-miR-30a-5p
- hsa-miR-148a-3p
- hsa-miR-128-3p
- hsa-miR-326
- hsa-miR-375-3p
- hsa-miR-1-3p
- hsa-miR-25-3p
- hsa-miR-23b-3p
- hsa-miR-101-3p
- hsa-miR-186-5p
- hsa-miR-122-5p
